Gene list: recycling
Species: Homo sapiens
Database: Harmonizome dataset GeneRIF Biological Term Annotations
Set type: biological term
Association: gene-biological term associations from literature-supported statements describing functions of genes
Measurement: association by literature curation

Genes (345):
AGTRAP, SNX1, AP1G1, OR3A1, ADRB1, F11R, OPRL1, SLC31A1, NEWENTRY, NPC1, RAB13, RABEP1, SLC11A1, CXCR1, MTRFR, MYOF, AGAP2, RAB27A, GRIP1, ADRB2, DENND6A, DGKA, IKBKG, AKAP10, DLG4,
MAP3K10, CD1A, NPC1L1, ARF4, CD1D, MTMR4, CD151, GGA3, GRB2, SLC41A1, SART3, USP8, RAB11FIP1, GPBAR1, GIPC1, ITGAV, AKT1, TAC1, CTNNB1, APOA1, XRCC5, SCAMP2, CX3CL1, ERBB2, RAB4A,
GTF2F2, AKAP5, CLCN6, BECN1, IST1, EHD4, YWHAZ, PLTP, SLC12A7, TF, AR, LGALS3, KCNJ1, RAB3C, MAP4, RAB14, HRH2, CAV1, STARD4, EGFR, SPHK2, TRIM3, CXCL12, MCOLN2, STAMBPL1,
CHRM3, NUCLEOLIN, VIPR1, MSN, SCNN1D, PTGIR, CD4, RAB11B, EHD3, RAB3A, RNF41, FLNA, SLC2A4, DNMBP, MET, ARRB2, RAB7A, P2RY1, GDI1, IQGAP1, SLC9A7, SLC11A2, KIF3B, CDH2, GOLGA1,
KCNN3, RAB3B, PTGDR2, ATG9A, SLC12A3, GGA1, LRP1, KIFAP3, VPS35, TBC1D14, SORL1, ADRA1B, TBXA2R, CD1B, PRKCB, SART1, GTF2F1, ACAP1, KCNK1, DNAJC6, EXOC7, KCNH1, EZR, TBC1D10A, RAB4B,
ZFYVE27, SNCA, P2RX1, LPCAT3, M6PR, ACTN4, RAB22A, ARF3, FCAR, FGFR4, ICAM1, CTSB, PTH1R, EDNRA, TRHR, KCNH2, IL7R, PPT1, STX7, STX16, RAB5A, CLIC1, SVIL, RACGAP1, SRSF2,
FRS2, PRF1, PLA2G4E, SRC, SNX5, APP, SCAMP3, SGK1, TGM2, SNX17, ITGB1, PLD3, FLOT2, ADH1C, RAB11FIP3, PCNA, ASAP1, STAT1, CAP1, TBC1D16, GLP1R, CNST, RAB1A, FGFR2, ABCA1,
EPS15, PRKCD, IGF1R, ALMS1, NPC2, LMTK2, ECE1, RAB25, PLCB2, LRP2, EHD1, LCK, S100A10, RAB11A, RAB8A, AAGAB, MYO1C, NTSR2, APC, LAT, KDR, ULK1, AP1B1, PLAUR, MMP14,
PTP4A3, SGK3, INPP4A, CXCR2, ARF1, BST2, ECT2, XRCC6P2, G6PC3, MICALL1, NPY2R, NTSR1, RACK1, TAMALIN, NHERF1, KCNA5, PLD1, PIK3C3, ARF6, LHCGR, GGA2, NDRG1, POMC, SNAP29, OPRM1,
VAMP7, CTSD, CDH13, MRC2, SGPL1, ARL13B, GABBR1, PECAM1, OXTR, TBCE, ANXA2, CD99, CLDN16, STAB2, ZDHHC2, CDC42, HTT, VPS53, MRRF, P2RX7, RGS4, CCR5, PRDX4, SH3TC2, VPS54,
TERF2IP, PKP4, PPP6C, PICK1, LRP6, RAB11FIP2, SLC9A6, FCGRT, APOE, NVL, ARR3, RAB35, TFRC, HGS, SGPP1, SREBF2, COMMD1, SCAP, NSG1, IQSEC1, PIKFYVE, CHRM4, USP14, HOOK1, AQP2,
CALY, APLNR, USP10, STX8, USP1, TACR1, PRKCA, KIF13A, OARD1, CD163, SNX27, FGF1, CFTR, RAB43, PCSK9, MBOAT7, DRD1, CHMP6, RANBP2, RAB11FIP5, HCAR2, NEDD4L, ANKS1A, HTR2A, SPAST,
JUN, SLC9A5, GRIA2, FGFR3, SGMS1, POLD3, STX6, CALCR, AREG, STAB1, RPH3A, MYO6, LMAN2L, CBL, GRK2, FGFR1, CTNNBIP1, PVR, RHOB, NTS, VPS52, CTDP1, VPS4A, SLC48A1, RAB11FIP4,
LDLR, KIF3A, DNAJC13, FLT1, MYO5A, BIN1, VAMP3, MYO5B, ASAP3, PACSIN2, RAB6A, SCRIB, AAK1, CTSK, GFM2, GRK4, CDH1, ABCE1, MAPK14, RAB17
